odontogenesis of dentin-containing tooth (GO:0042475)
Homo sapiens, miEAA, GO Annotations indirect mature

microRNAs (223):
hsa-let-7f-5p, hsa-miR-1-3p, hsa-miR-101-3p, hsa-miR-103a-3p, hsa-miR-106a-5p, hsa-miR-106b-3p, hsa-miR-106b-5p, hsa-miR-107, hsa-miR-1180-3p, hsa-miR-1236-3p, hsa-miR-125a-3p, hsa-miR-1266-5p, hsa-miR-127-5p, hsa-miR-1277-5p, hsa-miR-1292-5p, hsa-miR-1294, hsa-miR-1301-3p, hsa-miR-133b, hsa-miR-138-5p, hsa-miR-139-3p, hsa-miR-143-5p, hsa-miR-144-3p, hsa-miR-145-5p, hsa-miR-1468-3p, hsa-miR-148a-3p,
hsa-miR-149-5p, hsa-miR-16-5p, hsa-miR-17-5p, hsa-miR-186-5p, hsa-miR-190a-3p, hsa-miR-1914-3p, hsa-miR-192-5p, hsa-miR-193b-3p, hsa-miR-200a-5p, hsa-miR-200b-5p, hsa-miR-204-5p, hsa-miR-20a-5p, hsa-miR-20b-5p, hsa-miR-211-3p, hsa-miR-211-5p, hsa-miR-218-5p, hsa-miR-219a-5p, hsa-miR-223-5p, hsa-miR-24-3p, hsa-miR-26b-5p, hsa-miR-302b-5p, hsa-miR-302c-5p, hsa-miR-302d-5p, hsa-miR-30a-5p, hsa-miR-31-5p,
hsa-miR-3122, hsa-miR-3136-5p, hsa-miR-3153, hsa-miR-3154, hsa-miR-3170, hsa-miR-3175, hsa-miR-3185, hsa-miR-32-3p, hsa-miR-320a-3p, hsa-miR-324-5p, hsa-miR-329-5p, hsa-miR-335-5p, hsa-miR-342-5p, hsa-miR-34a-5p, hsa-miR-3609, hsa-miR-3650, hsa-miR-365a-3p, hsa-miR-365b-3p, hsa-miR-3714, hsa-miR-374a-5p, hsa-miR-374b-5p, hsa-miR-378a-3p, hsa-miR-3913-5p, hsa-miR-3924, hsa-miR-3944-5p,
hsa-miR-4260, hsa-miR-4263, hsa-miR-4269, hsa-miR-4270, hsa-miR-4302, hsa-miR-4311, hsa-miR-4316, hsa-miR-4330, hsa-miR-4433b-5p, hsa-miR-4439, hsa-miR-4441, hsa-miR-4446-5p, hsa-miR-4455, hsa-miR-4463, hsa-miR-4464, hsa-miR-4471, hsa-miR-4477a, hsa-miR-449a, hsa-miR-449b-5p, hsa-miR-450a-1-3p, hsa-miR-450a-2-3p, hsa-miR-4513, hsa-miR-4514, hsa-miR-4518, hsa-miR-4519,
hsa-miR-455-3p, hsa-miR-4643, hsa-miR-4646-3p, hsa-miR-4651, hsa-miR-466, hsa-miR-4664-5p, hsa-miR-4680-5p, hsa-miR-4684-3p, hsa-miR-4692, hsa-miR-4698, hsa-miR-4699-3p, hsa-miR-4738-3p, hsa-miR-4742-5p, hsa-miR-4746-3p, hsa-miR-4747-5p, hsa-miR-4748, hsa-miR-4755-5p, hsa-miR-4766-5p, hsa-miR-4779, hsa-miR-4782-3p, hsa-miR-4789-3p, hsa-miR-4790-3p, hsa-miR-4796-3p, hsa-miR-4799-5p, hsa-miR-483-5p,
hsa-miR-484, hsa-miR-495-3p, hsa-miR-5006-3p, hsa-miR-500a-5p, hsa-miR-501-5p, hsa-miR-5011-5p, hsa-miR-5047, hsa-miR-505-3p, hsa-miR-510-5p, hsa-miR-518a-5p, hsa-miR-5196-5p, hsa-miR-519d-3p, hsa-miR-520h, hsa-miR-526b-3p, hsa-miR-527, hsa-miR-541-3p, hsa-miR-548ah-5p, hsa-miR-548aj-5p, hsa-miR-548at-5p, hsa-miR-548aw, hsa-miR-548e-5p, hsa-miR-548f-5p, hsa-miR-548g-5p, hsa-miR-548x-5p, hsa-miR-552-3p,
hsa-miR-5572, hsa-miR-561-3p, hsa-miR-5688, hsa-miR-574-5p, hsa-miR-576-5p, hsa-miR-582-5p, hsa-miR-583, hsa-miR-600, hsa-miR-605-3p, hsa-miR-608, hsa-miR-6081, hsa-miR-615-3p, hsa-miR-623, hsa-miR-639, hsa-miR-6499-3p, hsa-miR-6508-5p, hsa-miR-651-3p, hsa-miR-6513-5p, hsa-miR-6516-5p, hsa-miR-654-5p, hsa-miR-671-5p, hsa-miR-6715b-3p, hsa-miR-6715b-5p, hsa-miR-6733-5p, hsa-miR-6737-5p,
hsa-miR-6739-5p, hsa-miR-6740-5p, hsa-miR-6747-5p, hsa-miR-6754-5p, hsa-miR-6756-5p, hsa-miR-6758-3p, hsa-miR-6758-5p, hsa-miR-6766-3p, hsa-miR-6766-5p, hsa-miR-6769a-5p, hsa-miR-6769b-5p, hsa-miR-6783-5p, hsa-miR-6793-3p, hsa-miR-6804-5p, hsa-miR-6809-5p, hsa-miR-6812-5p, hsa-miR-6819-5p, hsa-miR-6830-5p, hsa-miR-6832-3p, hsa-miR-6835-3p, hsa-miR-6855-3p, hsa-miR-6855-5p, hsa-miR-6856-5p, hsa-miR-6857-3p, hsa-miR-6867-5p,
hsa-miR-6895-5p, hsa-miR-7106-5p, hsa-miR-7151-3p, hsa-miR-7155-5p, hsa-miR-7156-3p, hsa-miR-744-5p, hsa-miR-765, hsa-miR-7854-3p, hsa-miR-8059, hsa-miR-8066, hsa-miR-8067, hsa-miR-874-3p, hsa-miR-877-5p, hsa-miR-887-5p, hsa-miR-9-5p, hsa-miR-92a-2-5p, hsa-miR-92a-3p, hsa-miR-93-5p, hsa-miR-940, hsa-miR-943, hsa-miR-95-5p, hsa-miR-9500, hsa-miR-98-5p
